protein kinase activator activity
Candida albicans SC5314, Gene Ontology annotations

Binds to and increases the activity of a protein kinase, an enzyme which phosphorylates a protein.

Identifier: GO:0030295
Parent terms: is a kinase activator activity; is a protein kinase regulator activity
Child terms with annotated genes: protein serine/threonine kinase activator activity (13)
Aspect: molecular function
Evidence codes: IBA biological aspect of ancestor; IEA electronic annotation; IGI genetic interaction

Genes annotated directly (4):
- GCN1 (Gcn1p): enables, IEA
- DBF4 (protein serine/threonine kinase activating protein): enables, IEA
- MOB1 (Mob1p): enables, IEA; IBA
- MOB2 (Mob2p): enables, IGI with SGD:S000001859 PMID:18843050; IBA

Genes annotated directly: enables, IBA (4):
ATG17, CAALFM_C204740CA, RPP1A, RPP1B

Further genes annotated to more specific terms (12):
BUR2 CAALFM_C101820CA CAALFM_C104090CA CDC42 CKB2 CKS1 CLB2 HYM1 KIC1 RHB1 SAK1 TFB3
